# synaptic ribbon

Organism: Rattus norvegicus
Source: Gene Ontology annotations
Aspect: cellular component
Evidence codes: ISO sequence orthology

A non-membrane bound, electron dense structure associated that extends perpendicular to the presynaptic membrane in ribbon synapses. The ribbon's surface is studded with small particles to which synaptic vesicles tether via fine filaments. The tethered vesicles function as a pool, several fold greater than the docked pool available for fast release, which supports sustained release of vesicles. Synaptic ribbons may be plate like or spherical.

Genes annotated directly (3):
- Cacna1d (calcium voltage-gated channel subunit alpha1 D): is active in, ISO
- Rbp2 (retinol binding protein 2): is active in, ISO
- Rimbp2 (RIMS binding protein 2): is active in, ISO

Identifier: GO:0098681
Parent terms: is a intracellular membraneless organelle
